ZNF569 (Homo sapiens): relations recorded in MSigDB transcription factor motif sets

ZNF569 has its expression controlled by ALX4; LEF1; STAT1.